monoatomic ion transport
Arabidopsis thaliana, Gene Ontology annotations

The directed movement of a monoatomic ion into, out of or within a cell, or between cells, by means of some agent such as a transporter or pore. Monatomic ions (also called simple ions) are ions consisting of exactly one atom.

Identifier: GO:0006811
Parent terms: is a transport
Child terms with annotated genes: monoatomic cation transport (472); monoatomic anion transport (45); monoatomic ion transmembrane transport (467)
Aspect: biological process
Further genes annotated only to more specific terms: 484
Evidence codes: IEA electronic annotation; IMP mutant phenotype

Genes annotated directly (1):
- GORK (gated outwardly-rectifying K+ channel): acts upstream of or within, IMP PMID:24517091 | involved in, IEA

Genes annotated directly: involved in, IEA (34):
- AT1G10800 (voltage-gated hydrogen channel-like protein)
- AT5G02940 (ion channel POLLUX-like protein, putative (DUF1012))
- AT5G43745 (ion channel POLLUX-like protein, putative (DUF1012))
- AT5G49960 (ion channel protein)
- CCC1 (cation-chloride co-transporter 1)
- CNBT1 (cyclic nucleotide-binding transporter 1)
- CNGC1 (cyclic nucleotide gated channel 1)
- CNGC10 (cyclic nucleotide gated channel 10)
- CNGC11 (cyclic nucleotide-gated channels)
- CNGC12 (cyclic nucleotide-gated channel 12)
- CNGC13 (cyclic nucleotide-gated channel 13)
- CNGC14 (cyclic nucleotide-gated channel 14)
- CNGC15 (cyclic nucleotide-gated channel 15)
- CNGC16 (cyclic nucleotide-gated channel 16)
- CNGC17 (cyclic nucleotide-gated channel 17)
- CNGC18 (cyclic nucleotide-gated channel 18)
- CNGC19 (cyclic nucleotide gated channel 19)
- CNGC3 (cyclic nucleotide gated channel 3)
- CNGC4 (cyclic nucleotide-gated cation channel 4)
- CNGC5 (cyclic nucleotide gated channel 5)
- CNGC6 (cyclic nucleotide-gated channel 6)
- CNGC7 (cyclic nucleotide gated channel 7)
- CNGC8 (cyclic nucleotide gated channel 8)
- CNGC9 (cyclic nucleotide gated channel 9)
- DND1 (Cyclic nucleotide-regulated ion channel family protein)
- KAT1 (1)
- KAT2 (potassium channel KAT1-like protein)
- KAT3 (potassium channel protein)
- KT1
- KT2/3 (potassium transport 2/3)
- KT5 (K+ transporter 5)
- SKOR (STELAR K+ outward rectifier)
- SPIK (Shaker pollen inward K+ channel)
- TPC1 (two-pore channel 1)
